Transcription factor: ZMIZ1 (zinc finger MIZ-type containing 1) (part 1 of 2)
Species: Homo sapiens
Database: TFLink, small- and large-scale evidence

Targets (5870):
AAAS, AAGAB, AAMDC, AANAT, AAR2, AARS1, AARS2, AASDH, ABCA3, ABCA4, ABCB10, ABCB6, ABCC5, ABCD1, ABCD3, ABCD4, ABCF1, ABCF3, ABHD11, ABHD14A-ACY1, ABHD14B, ABHD16A, ABHD17B, ABHD3, ABHD5,
ABHD8, ABI1, ABITRAM, ABL1, ABRAXAS2, ABT1, ACAA1, ACACA, ACAD10, ACADM, ACADSB, ACADVL, ACAP3, ACBD3, ACBD4, ACBD5, ACBD6, ACCS, ACER3, ACHE, ACIN1, ACKR2, ACLY, ACOT13, ACOT7,
ACOX1, ACOX3, ACP2, ACRBP, ACSF3, ACSL3, ACSL4, ACSL6, ACSM4, ACTB, ACTG1, ACTL6B, ACTN3, ACTN4, ACTR1B, ACTR2, ACTR3, ACTR3B, ACVR1, ACVR2B, ACVRL1, ACYP1, ACYP2, ADAM17, ADAM9,
ADAMTS14, ADAMTS3, ADAMTSL4, ADAMTSL5, ADAP2, ADAR, ADARB1, ADAT1, ADAT2, ADAT3, ADCY3, ADD1, ADD2, ADGRD1, ADGRE3, ADGRG3, ADGRL1, ADH5, ADHFE1, ADIPOR1, ADK, ADNP, ADPRM, ADPRS, ADRA1D,
ADRM1, ADSL, ADSS2, AFF1, AFF4, AFG1L, AFG2A, AFG2B, AFMID, AFP, AFTPH, AGA, AGAP3, AGFG2, AGK, AGL, AGO1, AGO2, AGO3, AGPAT2, AGPAT3, AGPAT5, AGPS, AHCTF1, AHCY,
AHCYL1, AHCYL2, AHI1, AHSA1, AHSA2P, AIDA, AIF1L, AIFM1, AIG1, AIRIM, AK3, AKAP1, AKAP3, AKAP8, AKAP8L, AKAP9, AKIRIN1, AKIRIN2, AKR1C1, AKR7A2, ALAD, ALDH1A2, ALDH5A1, ALDOA, ALG13,
ALG2, ALG3, ALG8, ALKBH1, ALKBH2, ALKBH3, ALKBH4, ALKBH5, ALKBH7, ALMS1, ALYREF, AMACR, AMBRA1, AMD1, AMDHD2, AMFR, AMN1, AMPD3, ANAPC15, ANAPC16, ANAPC2, ANAPC4, ANAPC5, ANG, ANK1,
ANK3, ANKHD1, ANKHD1-EIF4EBP3, ANKIB1, ANKLE2, ANKMY2, ANKRD11, ANKRD13A, ANKRD13B, ANKRD13C, ANKRD13C-DT, ANKRD13D, ANKRD16, ANKRD17, ANKRD23, ANKRD24, ANKRD31, ANKRD34A, ANKRD37, ANKRD39, ANKRD40, ANKRD42, ANKRD45, ANKRD46, ANKRD50,
ANKRD52, ANKRD54, ANKS1A, ANKS1B, ANLN, ANO10, ANO6, ANO8, ANP32A, ANP32B, ANPEP, ANTXRL, ANXA11, ANXA2, ANXA2R, ANXA4, ANXA5, ANXA7, AP1M1, AP1S2, AP2A1, AP2M1, AP2S1, AP3B1, AP3D1,
AP3S1, AP3S2, AP4B1, AP4E1, AP4M1, AP5B1, AP5S1, APBA3, APBB3, APC2, API5, APIP, APLF, APLP2, APOE, APOLD1, APOM, APOO, APPBP2, APRT, APTX, AQP6, AQP8, AQR, ARAP1,
ARCN1, AREG, ARF1, ARF4, ARF5, ARF6, ARFGAP1, ARFGAP2, ARFGEF1, ARFGEF2, ARFRP1, ARHGAP1, ARHGAP12, ARHGAP21, ARHGAP22, ARHGAP23, ARHGAP28, ARHGAP40, ARHGDIA, ARHGEF11, ARHGEF12, ARHGEF19, ARHGEF37, ARHGEF7, ARID1A,
ARID2, ARID3A, ARID3B, ARID4B, ARID5A, ARIH1, ARL1, ARL14EP, ARL15, ARL16, ARL2, ARL2-SNX15, ARL2BP, ARL4A, ARL5A, ARL5B, ARL6IP1, ARL6IP6, ARL8A, ARL8B, ARMC1, ARMC10, ARMC6, ARMC7, ARMH1,
ARMH3, ARNT, ARPC1A, ARPC3, ARPC4, ARPC4-TTLL3, ARPC5, ARPC5L, ARPP19, ARRB1, ARRB2, ARRDC2, ARRDC3, ARRDC4, ARSK, ART4, ARVCF, ASAH1, ASAP2, ASAP3, ASB13, ASB6, ASB7, ASCC1, ASDURF,
ASF1A, ASF1B, ASH1L, ASIC4, ASL, ASNS, ASNSD1, ASPH, ASPSCR1, ASS1, ASXL2, ATAD2, ATAD2B, ATAD3A, ATAD3B, ATF2, ATF3, ATF4, ATF5, ATF6, ATF6B, ATF7-NPFF, ATF7IP2, ATG10, ATG101,
ATG12, ATG13, ATG14, ATG16L2, ATG2A, ATG3, ATG4C, ATG4D, ATG5, ATG7, ATG9A, ATL2, ATL3, ATM, ATMIN, ATN1, ATOX1, ATP11A, ATP13A1, ATP13A4, ATP1A1, ATP1B3, ATP23, ATP2A3, ATP2B1,
ATP2B4, ATP2C1, ATP5F1B, ATP5F1D, ATP5F1E, ATP5IF1, ATP5MC1, ATP5MC3, ATP5ME, ATP5MF, ATP5MF-PTCD1, ATP5MJ, ATP5MK, ATP5PD, ATP5PF, ATP6AP1L, ATP6V0A2, ATP6V0C, ATP6V0D1, ATP6V0E1, ATP6V0E2, ATP6V1A, ATP6V1B2, ATP6V1C1, ATP6V1F,
ATP6V1G1, ATP6V1G2-DDX39B, ATP8A1, ATP8B3, ATPAF2, ATPSCKMT, ATR, ATRN, ATXN1L, ATXN2, ATXN2L, ATXN7L1, ATXN7L3, AUNIP, AUP1, AURKA, AURKAIP1, AURKB, AVL9, AVPI1, AXIN1, AZI2, AZU1, B2M, B3GALNT2,
B3GALT4, B3GALT6, B3GAT3, B3GNT2, B4GALT5, B4GALT7, B9D2, BACH1, BACH2, BAD, BAG2, BAG3, BAG6, BAHCC1, BAIAP2, BAIAP2L1, BAK1, BAMBI, BANF1, BANP, BAP1, BARHL1, BAZ1B, BAZ2A, BAZ2B,
BBC3, BBLN, BBS1, BBS10, BBS12, BBS4, BBS5, BCAP29, BCAP31, BCAR3, BCAS2, BCAS3, BCAT1, BCAT2, BCDIN3D, BCKDK, BCL10, BCL2L1, BCL2L2, BCL3, BCL6, BCL7B, BCL9L, BCLAF1, BCOR,
BCR, BDP1, BECN1, BEND3, BEST1, BET1L, BEX4, BFAR, BHLHE40, BICD1, BICD2, BICRA, BICRAL, BIN1, BIN3, BIRC2, BIRC5, BIRC6, BKGD, BLCAP, BLM, BLMH, BLOC1S2, BLOC1S5, BLOC1S5-TXNDC5,
BLOC1S6, BLTP3A, BLTP3B, BLVRA, BMERB1, BMF, BMP2K, BMP8B, BMPR1A, BMS1, BNIP1, BNIP2, BNIP3L, BOD1, BOD1L1, BOLA1, BOLA3, BOP1, BORCS8, BPGM, BPHL, BPNT2, BPTF, BRAF, BRAP,
BRCA1, BRCA2, BRCC3, BRD2, BRD3OS, BRD8, BRD9, BRF2, BRIP1, BRIX1, BRK1, BRMS1, BROX, BRPF1, BRPF3, BRSK1, BRWD1, BRWD3, BSDC1, BSG, BSND, BST2, BTAF1, BTBD1, BTBD19,
BTBD7, BTF3, BTF3L4, BTG1, BTG2, BTK, BUB1, BUD13, BUD31, BYSL, BZW1, BZW2, C10orf143, C11orf21, C11orf24, C11orf65, C11orf68, C11orf71, C11orf91, C11orf98, C12orf57, C14orf119, C15orf40, C15orf61, C16orf46,
C16orf95, C17orf75, C18orf21, C18orf32, C19orf12, C19orf25, C19orf38, C19orf44, C19orf47, C19orf48P, C19orf53, C19orf73, C1D, C1orf159, C1orf174, C1orf232, C1orf50, C1orf52, C1orf53, C1QC, C1QL4, C1RL, C21orf58, C21orf91, C22orf46P,
C2CD2, C2CD3, C2CD5, C2orf42, C2orf68, C2orf69, C2orf92, C3AR1, C3orf18, C3orf86P, C4orf46, C5orf15, C5orf22, C5orf34, C6orf120, C6orf136, C6orf47, C6orf52, C6orf62, C8G, C8orf44, C8orf76, C8orf82, C8orf88, C9,
C9orf43, C9orf78, C9orf85, CA1, CA11, CA12, CA14, CA8, CAB39, CAB39L, CACNB3, CACNG7, CACTIN, CACYBP, CAGE1, CALB2, CALM1, CALM2, CALM3, CALR, CALU, CAMKMT, CAMLG, CAMTA1, CAMTA2,
CANT1, CANX, CAP1, CAPN1, CAPN10, CAPN15, CAPN2, CAPN7, CAPNS1, CAPRIN1, CAPRIN2, CAPZA1, CAPZA2, CAPZB, CARD19, CARF, CARHSP1, CARINH, CARM1, CARMIL1, CARNMT1, CARS1, CARS2, CASKIN2, CASP2,
CASP3, CASP6, CASP9, CASS4, CAT, CATSPERD, CATSPERG, CBFA2T2, CBFA2T3, CBFB, CBL, CBLL1, CBR4, CBX1, CBX2, CBX3, CBX4, CBX5, CBX8, CBY1, CC2D1A, CC2D1B, CCAR2, CCDC106, CCDC116,
CCDC12, CCDC124, CCDC125, CCDC126, CCDC148, CCDC15, CCDC159, CCDC163, CCDC174, CCDC25, CCDC3, CCDC47, CCDC50, CCDC57, CCDC59, CCDC6, CCDC61, CCDC66, CCDC69, CCDC7, CCDC71L, CCDC77, CCDC78, CCDC8, CCDC80,
CCDC82, CCDC83, CCDC85B, CCDC86, CCDC87, CCDC88A, CCDC88B, CCDC9, CCDC91, CCDC92, CCDC97, CCL25, CCM2, CCN1, CCNA2, CCNB2, CCND2, CCND3, CCNDBP1, CCNE1, CCNF, CCNG1, CCNI, CCNL2, CCNT2,
CCRL2, CCSAP, CCT4, CCT6A, CCT6B, CCT7, CCT8, CD164, CD226, CD2AP, CD2BP2, CD300LG, CD3D, CD3G, CD46, CD55, CD58, CD59, CD68, CD69, CD72, CDC14A, CDC23, CDC25A, CDC25C,
CDC26, CDC27, CDC34, CDC37L1, CDC42, CDC42BPA, CDC42BPG, CDC42EP4, CDC42SE1, CDC42SE2, CDC45, CDC6, CDC73, CDCA5, CDCA7, CDCA8, CDH24, CDHR3, CDIN1, CDK11A, CDK11B, CDK13, CDK17, CDK19, CDK2,
CDK2AP2, CDK5, CDK5RAP2, CDK6, CDKL1, CDKL3, CDKN1C, CDKN2AIP, CDKN2C, CDKN2D, CDNF, CDYL, CEACAM19, CEBPA, CEBPB, CEBPD, CEBPE, CEBPG, CEBPZ, CECR2, CELF1, CELF3, CELSR3, CEMP1, CENATAC,
CENPA, CENPBD1P, CENPC, CENPE, CENPF, CENPK, CENPL, CENPO, CENPP, CENPQ, CENPS, CENPT, CENPU, CEP104, CEP120, CEP135, CEP170, CEP19, CEP192, CEP290, CEP350, CEP43, CEP57, CEP57L1, CEP70,
CEP76, CEP85, CEP89, CEP95, CERCAM, CERS2, CES2, CES3, CETN3, CFAP107, CFAP161, CFAP20, CFAP210, CFAP221, CFAP251, CFAP298-TCP10L, CFAP410, CFAP418, CFAP54, CFAP58, CFAP96, CFL1, CFLAR, CGB2, CGGBP1,
CGRRF1, CHAC2, CHAF1A, CHAF1B, CHAMP1, CHCHD1, CHCHD10, CHCHD2, CHCHD4, CHCHD5, CHCHD7, CHCT1, CHD1, CHD1L, CHD2, CHD9, CHERP, CHKA, CHLSN, CHML, CHMP1A, CHMP1B, CHMP2A, CHMP3, CHMP4B,
CHMP6, CHP1, CHPF, CHPF2, CHPT1, CHRAC1, CHRNA5, CHRNB1, CHST2, CHTF8, CHTOP, CIAO1, CIAO2A, CIAO2B, CIAO3, CIB2, CILK1, CILP, CIMAP1B, CIRBP, CISD2, CISD3, CISH, CIT, CITED2,
CITED4, CIZ1, CKAP2L, CKAP5, CKS1B, CKS2, CLASP1, CLASP2, CLCC1, CLCN2, CLCN3, CLCN6, CLDN23, CLDN6, CLEC16A, CLIC1, CLIC4, CLINT1, CLIP1, CLK1, CLK3, CLN8, CLNS1A, CLP1, CLPB,
CLPP, CLPTM1L, CLPX, CLSPN, CLSTN3, CLTB, CLTC, CLTCL1, CMC1, CMPK1, CMTM4, CMTR1, CNBD2, CNBP, CNEP1R1, CNIH1, CNIH2, CNIH4, CNKSR3, CNNM3, CNOT1, CNOT11, CNOT12, CNOT2, CNOT3,
CNOT4, CNOT6, CNOT6L, CNOT7, CNOT8, CNP, CNPPD1, CNPY2, CNPY4, CNST, CNTD1, CNTN2, CNTRL, COA1, COA3, COA5, COA6, COA7, COCH, COG1, COG2, COG7, COG8, COL16A1, COL4A2,
COLGALT1, COLGALT2, COMMD1, COMMD2, COMMD3-BMI1, COMT, COMTD1, COPA, COPB1, COPE, COPG1, COPG2, COPS2, COPS4, COPS5, COPS6, COPS7B, COPZ1, COQ10B, COQ3, COQ4, COQ5, COQ7, CORO1B, CORO1C,
COTL1, COX15, COX16, COX18, COX19, COX20, COX5A, COX5B, COX7A2, COX7A2L, COX8A, COXFA4, CPAP, CPEB2, CPEB3, CPEB4, CPED1, CPLANE2, CPNE1, CPNE2, CPNE7, CPOX, CPPED1, CPQ, CPSF1,
CPSF2, CPSF3, CPSF4, CPSF7, CPXM1, CRABP2, CRACR2B, CRAMP1, CRAT, CRBN, CREB3, CREB3L4, CREBL2, CREBZF, CREG1, CRELD1, CREM, CRIP1, CRK, CRKL, CRLF3, CRLS1, CRPPA, CRTAP, CRTC2,
CRYAB, CS, CSAD, CSAG1, CSDE1, CSE1L, CSF3, CSGALNACT2, CSK, CSKMT, CSMD1, CSNK1A1, CSNK1G1, CSNK1G2, CSNK1G3, CSNK2A1, CSNK2B, CSPP1, CSRNP1, CSRNP2, CSTB, CSTF1, CSTPP1, CT55, CTBS,
CTC1, CTCF, CTCFL, CTDNEP1, CTDP1, CTDSP1, CTDSP2, CTDSPL2, CTH, CTNNB1, CTNNBIP1, CTR9, CTSA, CTSB, CTSC, CTSH, CTTN, CTTNBP2, CTU2, CUEDC1, CUEDC2, CUL2, CUL3, CUL4A, CUL7,
CUL9, CUTA, CUX1, CWC15, CWC25, CWC27, CXCL2, CXCL3, CXorf38, CYB561, CYB561A3, CYB561D1, CYB5D2, CYB5R5, CYBA, CYBRD1, CYC1, CYCS, CYP20A1, CYP26A1, CYP2E1, CYP2R1, CYP3A5, CYP4V2, CYREN,
CYRIB, CYSRT1, CYTH1, CZIB, DAAM1, DAB2, DAD1, DAGLA, DAGLB, DALRD3, DAO, DAP, DARS2, DAXX, DAZAP1, DBF4, DBF4B, DBI, DBNL, DCAF11, DCAF13, DCAF17, DCAF5, DCAF6, DCAF7,
DCLRE1B, DCLRE1C, DCP1A, DCP1B, DCP2, DCTD, DCTN2, DCTN5, DCTN6, DCTPP1, DCUN1D5, DCXR, DDA1, DDB1, DDI2, DDIT3, DDIT4, DDOST, DDR1, DDX18, DDX19A, DDX19B, DDX20, DDX21, DDX25,
DDX31, DDX39B, DDX3X, DDX42, DDX46, DDX49, DDX5, DDX50, DDX51, DDX54, DDX55, DDX59, DDX6, DEDD, DEDD2, DEF6, DEGS1, DEK, DELE1, DENND1B, DENND2A, DENND4A, DENND4B, DENND5A, DENND6A,
DENND6B, DEPDC1B, DEPDC4, DEPDC5, DEPDC7, DEPP1, DERPC, DESI1, DESI2, DET1, DFFB, DGAT1, DGCR2, DGCR6L, DGCR8, DGKE, DGKQ, DGLUCY, DHDDS, DHFR, DHODH, DHRS11, DHRS12, DHRS13, DHRS3,
DHX15, DHX16, DHX29, DHX30, DHX34, DHX35, DHX36, DHX38, DHX40, DHX8, DHX9, DIABLO, DIAPH1, DIDO1, DIP2A, DIPK2A, DISP3, DKC1, DLD, DLG2, DLG4, DLL1, DLST, DLX1, DMAP1,
DMBX1, DMGDH, DMTF1, DMWD, DMXL2, DNAAF1, DNAAF10, DNAAF19, DNAAF3, DNAAF5, DNAAF6, DNAAF8, DNAH14, DNAH2, DNAI4, DNAI7, DNAJA1, DNAJA2, DNAJA3, DNAJB1, DNAJB11, DNAJB12, DNAJB14, DNAJB2, DNAJB4,
DNAJB9, DNAJC1, DNAJC11, DNAJC17, DNAJC2, DNAJC24, DNAJC25, DNAJC25-GNG10, DNAJC27, DNAJC28, DNAJC3, DNAJC30, DNAJC4, DNASE2, DNHD1, DNLZ, DNM1, DNM1L, DNM2, DNMT1, DNPEP, DNPH1, DNTTIP1, DOC2A, DOCK11,
DOCK2, DOCK4, DOCK7, DOCK8, DOK1, DOK3, DOLK, DOLPP1, DONSON, DOP1A, DOT1L, DPH1, DPH3, DPH7, DPM1, DPM3, DPP8, DPY19L3, DPY19L4, DPY30, DPYSL5, DR1, DRAM2, DRAP1, DRC10,
DRC11L, DRC12, DRC9, DRG1, DRG2, DROSHA, DSCR4, DSCR8, DSG2, DSTYK, DTL, DTWD1, DTYMK, DUS1L, DUS2, DUS3L, DUSP1, DUSP10, DUSP11, DUSP12, DUSP13B, DUSP23, DUXB, DVL1, DVL2,
DXO, DYNC1H1, DYNC1LI1, DYNC1LI2, DYNC2H1, DYNC2I1, DYNC2I2, DYNLL1, DYNLRB1, DYNLT1, DYNLT2, DYNLT2B, DYNLT4, DYRK1A, DYRK1B, DYRK3, DYSF, DZANK1, DZIP3, E2F2, E2F3, E2F4, E2F6, E2F8, E4F1,
EAF2, EAPP, EARS2, ECE1, ECE2, ECHDC2, ECM1, ECT2, EDC4, EDEM1, EDEM3, EDF1, EEA1, EEF1A1, EEF1AKMT1, EEF1AKMT2, EEF1AKMT4, EEF1AKMT4-ECE2, EEF1G, EEF2, EEF2K, EEFSEC, EEIG1, EEIG2, EFCAB11,
EFEMP2, EFHB, EFHC2, EFHD2, EFNA4, EFTUD2, EGFL7, EGLN2, EGLN3, EGR1, EGR3, EHBP1L1, EHD1, EHD2, EHD4, EHF, EHMT1, EI24, EIF1, EIF1AD, EIF1AX, EIF1B, EIF2A, EIF2AK1, EIF2AK3,
EIF2AK4, EIF2B1, EIF2B3, EIF2B4, EIF2B5, EIF2D, EIF2S2, EIF2S3, EIF3B, EIF3G, EIF3J, EIF3M, EIF4A1, EIF4A2, EIF4EBP2, EIF4EBP3, EIF4G2, EIF4G3, EIF4H, EIF5, EIF5A, EIF5B, EIF6, EIPR1, ELAC1,
ELAC2, ELAPOR1, ELAVL3, ELF2, ELK4, ELL, ELL2, ELMOD2, ELOA, ELOB, ELOF1, ELOVL1, ELOVL6, ELP1, ELP6, EMC1, EMC3, EMC4, EMC6, EMC7, EMC8, EMC9, EME2, EMG1, EML2,
EML3, EML6, ENDOD1, ENDOG, ENKUR, ENOPH1, ENPP3, ENSA, ENTPD6, ENTR1, ENTREP3, ENY2, EP400, EP400P1, EPB41, EPB41L4B, EPB41L5, EPB42, EPC1, EPHA2, EPHB3, EPHB4, EPHX1, EPM2AIP1, EPN1,
EPOR, EPRS1, EPS15, ERAP1, ERBB2, ERBIN, ERCC1, ERCC2, ERCC3, ERCC4, ERCC6, ERCC6L, EREG, ERF, ERH, ERLEC1, ERLIN2, ERMAP, ERMARD, ERN1, ERO1B, ERP29, ERP44, ERRFI1, ERV3-1,
ERVK3-1, ESCO1, ESCO2, ESPL1, ESRRA, ESS2, ESYT1, ETAA1, ETFA, ETFB, ETFDH, ETNK1, ETS2, ETV2, ETV3, EVL, EWSR1, EXD1, EXD2, EXD3, EXO1, EXOC1, EXOC2, EXOC3, EXOC3L1,
EXOC3L2, EXOC6B, EXOC7, EXOSC10, EXOSC3, EXOSC4, EXOSC5, EXOSC6, EXOSC9, EXT2, EXTL3, EYA3, EZH1, EZH2, EZR, F11R, F12, F2RL3, F8, FAAP100, FAAP20, FAAP24, FAF1, FAHD2A, FAM110A,
FAM114A2, FAM117B, FAM120B, FAM131A, FAM131C, FAM133B, FAM13A, FAM149B1, FAM162A, FAM168A, FAM168B, FAM171A2, FAM174C, FAM178B, FAM187A, FAM193A, FAM20B, FAM216A, FAM220A, FAM222A, FAM227B, FAM228B, FAM234B, FAM241B, FAM24B,
FAM32A, FAM3A, FAM3C, FAM43A, FAM47E, FAM53C, FAM76B, FAM78A, FAM89B, FAM8A1, FAN1, FANCA, FANCC, FANCD2, FANCI, FAR1, FARP2, FARS2, FARSA, FASN, FASTK, FASTKD1, FASTKD3, FASTKD4, FASTKD5,
FAU, FAXDC2, FBF1, FBH1, FBL, FBLN2, FBRS, FBRSL1, FBXL12, FBXL13, FBXL14, FBXL15, FBXL17, FBXL18, FBXL19, FBXL20, FBXL8, FBXL9P, FBXO11, FBXO22, FBXO24, FBXO28, FBXO30, FBXO31, FBXO34,
FBXO36, FBXO38, FBXO4, FBXO42, FBXO45, FBXO46, FBXO48, FBXO5, FBXO6, FBXO7, FBXW11, FBXW2, FBXW5, FBXW7, FBXW8, FBXW9, FCER2, FCGR2A, FCGRT, FCHO1, FCHO2, FCHSD2, FDPS, FDX2, FDXR,
FECH, FEM1A, FEM1B, FER, FERMT3, FGD6, FGF5, FH, FHL3, FIBCD1, FIBP, FIS1, FITM2, FIZ1, FKBP14, FKBP15, FKBP2, FKBP8, FKBPL, FLNA, FLOT1, FLOT2, FLT3LG, FLVCR1, FLYWCH1,
FMC1, FMO5, FNBP1, FNBP1L, FNBP4, FNDC3B, FNDC5, FNDC8, FNIP1, FNIP2, FNTA, FOLR3, FOS, FOSB, FOSL1, FOXA2, FOXH1, FOXK2, FOXL1, FOXL2, FOXL2NB, FOXN2, FOXO3, FOXO6, FOXRED1,
FOXRED2, FRA10AC1, FRG1, FRS3, FRY, FRYL, FSAF1, FSCN1, FSTL3, FTH1, FTL, FUCA1, FUCA2, FURIN, FUS, FXR2, FYCO1, FYRD1, FYTTD1, FZD1, FZD2, FZD4, FZD7, FZR1, G0S2,
G2E3, G3BP1, G3BP2, G6PC3, G6PD, GAB3, GABARAP, GABPB2, GABRE, GADD45A, GADD45B, GADD45GIP1, GAL3ST4, GALE, GALK2, GALNS, GALNT11, GALNT4, GALNT7, GALR2, GAN, GANAB, GANC, GAPDH, GAPVD1,
GAR1, GAREM2, GARNL3, GARRE1, GARS1, GART, GAS2L1, GATA1, GATAD1, GATAD2A, GATAD2B, GATC, GATD1, GATM, GBA1, GCC1, GCDH, GCFC2, GCK, GCLM, GCN1, GDF15, GDF2, GDI2, GDPD4,
GDPD5, GDPGP1, GEMIN5, GEMIN6, GEMIN7, GEMIN8, GET4, GFER, GFI1B, GFM1, GFOD2, GFPT1, GGA2, GGCT, GGCX, GGNBP2, GGT7, GID4, GID8, GIGYF1, GINM1, GINS3, GIPC2, GIPR, GK5,
GLB1, GLCCI1, GLCE, GLE1, GLG1, GLI1, GLI4, GLO1, GLRX3, GLT8D2, GLYR1, GMCL1, GMDS, GMEB1, GMEB2, GMPPB, GMPR, GMPS, GNA12, GNA13, GNAI3, GNAS, GNAZ, GNB1, GNB1L,
GNE, GNG5, GNL1, GNPAT, GNPDA1, GNPDA2, GNPTG, GOLGA1, GOLGA2, GOLGA3, GOLGA4, GOLGB1, GOLIM4, GOLPH3, GORAB, GORASP1, GORASP2, GOSR1, GOSR2, GOT1, GOT2, GP1BB, GP6, GPAA1, GPANK1,
GPATCH8, GPBP1, GPBP1L1, GPHN, GPHRA, GPI, GPKOW, GPN2, GPN3, GPNMB, GPR137, GPR146, GPR176, GPR21, GPR3, GPR35, GPR37L1, GPSM3, GPT2, GPX4, GRAP2, GRHL3, GRHPR, GRK4, GRPEL2,
GRWD1, GSE1, GSK3A, GSK3B, GSPT1, GSR, GSTA4, GSTCD, GSTM4, GSTP1, GTF2A1, GTF2A2, GTF2B, GTF2H1, GTF2H3, GTF2H4, GTF2H5, GTF2I, GTF3C2, GTF3C3, GTF3C6, GTPBP1, GTPBP10, GTPBP2, GTPBP3,
GTPBP8, GTSE1, GTSF1, GUF1, GUK1, GUSB, GVQW3, GXYLT1, GYPA, GYPB, GYPE, GYS1, GZF1, H1-0, H1-10, H1-2, H1-3, H1-4, H1-5, H2AC11, H2AC12, H2AC20, H2AC21, H2AC25, H2AC4,
H2AC6, H2AC7, H2AX, H2AZ1, H2AZ2, H2BC11, H2BC12, H2BC15, H2BC17, H2BC21, H2BC26, H2BC4, H2BC5, H2BC9, H3-3A, H3C1, H4C1, H6PD, HACE1, HACL1, HADH, HADHA, HAGH, HAPLN3, HAPSTR1,
HARBI1, HARS1, HARS2, HASPIN, HAT1, HAUS2, HAUS3, HAUS4, HAUS5, HAUS6, HAUS8, HAX1, HBP1, HBQ1, HBS1L, HCFC1, HCFC1R1, HCFC2, HCN3, HDAC1, HDAC3, HDAC4, HDAC5, HDAC6, HDDC3,
HDGF, HEATR1, HEATR5A, HECTD1, HECTD3, HECTD4, HELB, HELQ, HEMGN, HEPH, HERC1, HERC3, HERC4, HERPUD1, HES1, HES2, HES4, HES6, HEXD, HEXIM1, HEYL, HFM1, HGH1, HGSNAT, HHEX,
HIBADH, HIF1A, HIGD1A, HIGD2A, HIGD2B, HIKESHI, HILPDA, HINT2, HINT3, HIP1, HIPK1, HIPK2, HIRA, HIVEP1, HJURP, HJV, HK1, HLA-DMA, HLCS, HLTF, HM13, HMBOX1, HMBS, HMGA1, HMGB1,
HMGB2, HMGCL, HMGN1, HMGN2, HMGN4, HMGXB4, HMOX2, HMX3, HNRNPA0, HNRNPA1, HNRNPA2B1, HNRNPAB, HNRNPD, HNRNPDL, HNRNPF, HNRNPH3, HNRNPK, HNRNPL, HNRNPLL, HNRNPM, HNRNPR, HNRNPU, HNRNPUL1, HNRNPUL2, HNRNPUL2-BSCL2,
HOMER1, HOMER2, HOMEZ, HOOK2, HOOK3, HOXB2, HOXB5, HOXB9, HP1BP3, HPCAL1, HPN, HPS1, HRC, HROB, HS1BP3, HS2ST1, HSCB, HSD17B11, HSD17B6, HSD17B8, HSD3B7, HSDL1, HSDL2, HSF2BP, HSF4,
HSP90AA1, HSP90AB1, HSP90B1, HSPA14, HSPA1A, HSPA1B, HSPA1L, HSPA5, HSPA9, HSPB2, HSPB2-C11orf52, HSPB6, HSPE1, HSPE1-MOB4, HSPG2, HTD2, HTR5A, HTRA2, HTT, HUS1, HYCC1, HYCC2, HYOU1, IARS1, IBA57,
IBTK, ICAM1, ICAM2, ICAM4, ICAM5, ICE1, ICE2, ICMT, ID1, ID2, ID3, IDH1, IDH2, IDH3A, IDI1, IDUA, IER2, IER3, IER5, IER5L, IFI27L1, IFI6, IFITM3, IFNAR1, IFRD1,
IFRD2, IFT122, IFT140, IFT20, IFT38, IFT46, IFT56, IFT70A, IFT70B, IFTAP, IGBP1, IGF1, IGF2BP1, IGF2BP2, IGF2BP3, IGF2R, IGFL4, IGHMBP2, IGLV1-40, IGLV1-47, IGLV2-33, IGLV3-10, IGLV3-12, IGLV3-21, IGLV3-32,
IGLV4-69, IGLV6-57, IGSF9, IKBIP, IKBKE, IKZF2, IKZF4, IKZF5, IL10RA, IL17RA, IL17RC, IL1R1, IL23A, IL27RA, IL40, IL4I1, IL5, IL5RA, IL6ST, ILK, ILRUN, IMP4, IMPA1, IMPACT, IMPDH2,
INAFM1, INAFM2, ING1, ING2, ING3, ING5, INHA, INKA1, INKA2, INO80, INO80B, INO80B-WBP1, INO80C, INPP5B, INPP5F, INPP5K, INPPL1, INSIG1, INTS1, INTS10, INTS11, INTS12, INTS13, INTS14, INTS15,
INTS4, INTS5, INTS6, INTS6L, INTS7, INTS9, INVS, IPO13, IPO4, IPO7, IPO9, IPPK, IQCC, IQCH, IQCN, IQGAP2, IQSEC1, IRAK1, IRAK1BP1, IRF1, IRF2, IRF2BP1, IRF2BP2, IRF2BPL, IRF3,
IRGQ, IRX5, ISCU, ISG15, ISG20, ISG20L2, ISL2, ISLR2, IST1, ISY1, ISYNA1, ITGA2B, ITGAL, ITGAV, ITGB1BP1, ITGB2, ITGB4, ITM2A, ITPKA, ITPKC, ITPR1, ITPRID2, IWS1, IZUMO4, JADE1,
JADE2, JAGN1, JAK1, JAK2, JARID2, JKAMP, JMJD1C, JMJD4, JMJD8, JMY, JOSD2, JPT1, JPT2, JRK, JSRP1, JTB, JUN, JUNB, JUND, KANSL2, KANSL3, KAT14, KAT6A, KAT7, KATNB1,
KATNBL1, KAZALD1, KBTBD2, KBTBD3, KBTBD4, KBTBD7, KCNA7, KCNC3, KCNH1, KCNH2, KCNJ6, KCNK1, KCNK5, KCNQ4, KCP, KCTD11, KCTD14, KCTD15, KCTD20, KCTD21, KCTD5, KCTD7, KCTD9, KDELR2, KDM1A,
KDM1B, KDM2A, KDM3A, KDM3B, KDM4A, KDM4B, KDM4C, KDM4D, KDM5A, KDM5B, KDM5C, KDM6B, KDM7A, KDM8, KDSR, KEAP1, KEL, KHDC4, KHDRBS1, KHK, KIAA0232, KIAA0319L, KIAA0513, KIAA0753, KIAA0825,
KIAA1143, KIAA1191, KIAA1328, KIAA1586, KIAA1958, KIAA2013, KIF11, KIF13A, KIF14, KIF15, KIF18A, KIF18B, KIF1B, KIF1C, KIF20A, KIF20B, KIF21A, KIF22, KIF2C, KIF3B, KIF5B, KIFBP, KIFC1, KIFC2, KIN,
KIRREL2, KLF1, KLF10, KLF13, KLF16, KLF6, KLHDC10, KLHDC3, KLHDC4, KLHDC8B, KLHL11, KLHL17, KLHL18, KLHL20, KLHL21, KLHL22, KLHL23, KLHL24, KLHL27, KLHL36, KLHL6, KLHL7, KLHL8, KLK2, KLLN,
KMT2A, KMT2B, KMT2C, KMT2D, KMT2E, KMT5A, KMT5B, KNTC1, KPNA1, KPNA4, KPNA6, KPNB1, KPTN, KRABD2, KRABD3, KRABD5, KRAS, KRCC1, KREMEN2, KRR1, KRT18, KRT19, KRT3, KRT79, KRT8,
KRTAP10-6, KRTCAP2, KRTCAP3, KSR1, KYAT3, L2HGDH, L3MBTL1, LACTB, LACTB2, LAMB4, LAMP1, LAMTOR1, LAMTOR2, LAMTOR4, LAMTOR5, LAP3, LAPTM4A, LARP1, LARP1B, LARP4B, LARS1, LARS2, LAS1L, LASP1, LATS1,
LBH, LBX2, LCA5, LCA5L, LCLAT1, LCMT1, LCOR, LCORL, LDAH, LDHA, LDLR, LDLRAP1, LEMD2, LEMD3, LENG1, LEO1, LEPROTL1, LETM1, LETMD1, LGALS12, LGR6, LHFPL2, LHFPL5, LIAS, LIG1,
LIG3, LIG4, LIMA1, LIMS1, LIN28A, LIN54, LIN9, LINGO1, LINS1, LIPT1, LIPT2, LLGL2, LLPH, LMBR1, LMBRD1, LMF2, LMNA, LMNB1, LMO2, LMO4, LMTK2, LMTK3, LNPEP, LNPK, LOC112694756,
LONP1, LONP2, LONRF1, LPCAT4, LPGAT1, LPXN, LRATD2, LRBA, LRCH3, LRCH4, LRFN4, LRIF1, LRIG2, LRP1, LRP10, LRP12, LRP2BP, LRP3, LRP6, LRPAP1, LRPPRC, LRRC14, LRRC23, LRRC24, LRRC27,
LRRC37A3, LRRC37B, LRRC40, LRRC41, LRRC42, LRRC46, LRRC47, LRRC57, LRRC59, LRRC71, LRRC74B, LRRC8A, LRRC8B, LRRC8E, LRRCC1, LRSAM1, LRTOMT, LRWD1, LSG1, LSM10, LSM11, LSM14A, LSM14B, LSM2, LSM5,
LSM6, LSM7, LSM8, LSR, LSS, LTAP1, LTBP2, LTBP4, LTN1, LTO1, LUC7L, LUC7L2, LUC7L3, LURAP1, LUZP1, LY6G5C, LYL1, LYN, LYPLA2, LYPLAL1, LYRM4, LYRM7, LYSMD1, LYSMD3, LZIC,
LZTR1, M6PR, MACO1, MACROD1, MACROH2A1, MAD1L1, MAD2L1BP, MAD2L2, MADCAM1, MADD, MAEA, MAF1, MAFA, MAFF, MAFG, MAFK, MAGEA12, MAGEF1, MAGI3, MAGOH, MAK, MAMDC4, MAML1, MAML3, MAN1A1,
MAN1A2, MAN1B1, MAN2A2, MAN2C1, MANBAL, MANEA, MAP1A, MAP1B, MAP1LC3B, MAP1S, MAP2K1, MAP2K2, MAP2K5, MAP2K7, MAP3K10, MAP3K11, MAP3K12, MAP3K14, MAP3K2, MAP3K3, MAP3K4, MAP3K5, MAP3K6, MAP4, MAP4K2,
MAP7D1, MAPDA, MAPK1, MAPK13, MAPK1IP1L, MAPK3, MAPK6, MAPK8, MAPK8IP3, MAPK9, MAPKAP1, MAPKAPK5, MAPKBP1, MAPRE3, MAPT, MARCHF2, MARCHF3, MARCHF5, MARCHF6, MARCHF7, MARCHF8, MARF1, MARK3, MARK4, MAST1,
MAST2, MASTL, MAT2A, MATCAP1, MATCAP2, MATR3, MAU2, MAZ, MBD3, MBD3L1, MBD4, MBD5, MBD6, MBLAC2, MBNL1, MBOAT1, MBOAT2, MBOAT7, MBTD1, MBTPS1, MBTPS2, MC1R, MCAM, MCAT, MCEE,
MCF2L2, MCM3AP, MCM4, MCM7, MCM9, MCMBP, MCOLN1, MCPH1, MCRIP2, MCRS1, MCU, MCUR1, MDC1, MDH1B, MDH2, MDK, MDM2, MDM4, ME1, MEAF6, MECOM, MECR, MED10, MED15, MED16,
MED17, MED18, MED19, MED20, MED22, MED23, MED29, MED30, MED4, MED8, MED9, MEF2B, MEF2D, MEGF8, MEIS1, MEIS2, MEMO1, MEPCE, MESD, METAP1, METAP2, METTL13, METTL15, METTL18, METTL23,
METTL25, METTL25B, METTL26, METTL2A, METTL4, METTL5, MEX3B, MFAP1, MFAP3, MFAP3L, MFF, MFGE8, MFN1, MFN2, MFSD12, MFSD2B, MGAT1, MGAT2, MGAT4B, MGAT5, MGME1, MGRN1, MGST2, MGST3, MIA3,
MIB1, MIB2, MICAL2, MICAL3, MICALL1, MICALL2, MICB, MICOS10-NBL1, MICU1, MID1IP1, MIDN, MIER1, MIF4GD, MIIP, MIMS1, MINDY2, MINDY3, MINDY4, MIPEP, MIS18A, MISFA, MISO1, MIX23, MKKS, MKLN1,
MKNK1, MKNK2, MKRN1, MKRN2, MKRN3, MLEC, MLF1, MLH1, MLLT1, MLLT6, MLST8, MLX, MLXIPL, MMACHC, MMADHC, MMP11, MMP19, MMP24OS, MMUT, MNAT1, MND1, MNT, MNX1, MOB1B, MOB4,
MOCOS, MOCS3, MOGS, MON2, MORC3, MORN1, MPC1, MPC2, MPDU1, MPHOSPH10, MPHOSPH6, MPHOSPH9, MPI, MPIG6B, MPLKIP, MPND, MPV17, MRFAP1L1, MRGBP, MRM1, MRM2, MROH1, MRPL1, MRPL10, MRPL12,
MRPL14, MRPL15, MRPL16, MRPL17, MRPL18, MRPL2, MRPL20, MRPL21, MRPL22, MRPL24, MRPL28, MRPL33, MRPL34, MRPL35, MRPL36, MRPL39, MRPL4, MRPL40, MRPL49, MRPL50, MRPL53, MRPL54, MRPL55, MRPL57, MRPL58,
MRPL9, MRPS14, MRPS15, MRPS16, MRPS17, MRPS18A, MRPS18B, MRPS18C, MRPS2, MRPS21, MRPS23, MRPS25, MRPS27, MRPS30, MRPS33, MRPS34, MRPS35, MRPS5, MRPS6, MRPS7, MRPS9, MRS2, MRTFA, MRTO4, MS4A3,
MSH5, MSH6, MSMO1, MSRB2, MST1, MSX1, MTA2, MTCH1, MTDH, MTERF1, MTERF3, MTERF4, MTF1, MTF2, MTFR2, MTG1, MTG2, MTHFD1, MTHFD2, MTHFD2L, MTHFS, MTIF2, MTIF3, MTMR10, MTMR12,
MTMR14, MTMR2, MTMR4, MTMR9, MTOR, MTPN, MTR, MTRES1, MTRF1L, MTRFR, MTSS2, MTTP, MTX1, MTX2, MUC1, MUL1, MVB12A, MVD, MXD1, MXD4, MXI1, MYB, MYBL2, MYC, MYCBP2
